ZFHX2 (zinc finger homeobox 2) (part 1 of 2)
Homo sapiens, TFLink, small- and large-scale evidence

Targets (6475):
HMGXB3, GPR108, REEP2, IRS1, IL5RA, NDUFC2-KCTD14, ZBTB48, TRAF4, AKT1, BARX1, TPM1, KHK, PADI1, REST, SIRAL2, PLEKHA3, ASPG, ARHGAP29, FAM13A, MC5R, PDK4, POPDC3, SKAP2, CDKN2B, ETV4,
MMP2, C20orf204, CNN3, SUSD6, SAMD11, CCNL2, PDGFC, DCAF1, DNAJC10, AFG1L, TGS1, L1CAM, SLCO3A1, DRC1, BAG3, PCED1A, HOXD10, APLP1, GORASP1, YTHDF1, MORC2, GPSM2, PRRT1, OXA1L, LRTOMT,
RHOBTB2, MCRS1, VPS4B, RPL19, FANK1, CUTA, GPM6B, SLC44A2, ARID2, PALM3, MED26, PTCH1, TALDO1, TMBIM6, TRIM7, C1D, RNF216, DVL3, ZNF582, PAWR, TTK, KISS1R, TRAK1, AKR7A2, HTATSF1,
CBL, RGS7, SPATA6L, RAB4B, SLC68A1, ELOF1, YPEL4, ISL2, TMEM208, DBNDD2, CCNJL, TIMP3, KCNJ5, UQCRQ, TRAPPC14, ATP1B1, DAD1, NIN, DOK2, KATNB1, MNMIP1, MYL6, HSPB7, TNS1, C2,
MAU2, MZF1, KRTAP10-10, CLTB, TFPT, KCTD15, SOWAHC, TMEM14B, CFAP119, IFT52, H2BC12, IL17B, LIG3, PHLPP2, JCAD, SIVA1, DIS3L2, LARP4, OBI1, RNF44, ZNF517, CDH4, SNRNP25, FGFR2, DOC2B,
CDK11A, MCOLN1, ZNF292, EPPK1, CPLANE2, KHDRBS1, HOXC10, FCRLB, HOXB3, CALM2, PTPDC1, TFAM, TBKBP1, PURB, PJVK, CENPX, ABL2, GRB7, NMRK2, COL6A3, RAB7A, BKGD, THRB, ZGPAT, MAP4K4,
CYREN, PPOX, GATAD2A, EMC4, TMEM120B, TMED7, ING3, NXN, TFB1M, ATG9A, RPL35A, ZMAT1, DDIAS, ATXN10, C16orf89, GNGT1, SEZ6L2, ALS2CL, TAOK2, PPT2, MLLT3, ZNF48, ENGASE, ST7, NDFIP2,
RCCD1, MBD2, SAE1, APBA2, PRR5-ARHGAP8, ABHD14A, ZMIZ2, MIER2, UBE2C, SLC16A11, VPS51, C1orf159, HNRNPH3, PRSS8, SLC12A7, ATG4C, MRPL36, PDE6D, FYCO1, PHACTR3, RFPL2, INVS, RBBP5, MAP3K21, SNRPD3,
SETD4, IKZF5, NOL8, THSD7B, STX18, METTL15, EBI3, PALS1, KCNMB4, SOST, CGB7, PGAP1, AIF1L, PARK7, COXFA4L2, ADORA1, LRRC52, SERP1, ZNF490, LRRN2, NANOS3, SLC15A3, UQCR11, FKBP8, OLFML2B,
CSMD2, ZNF561, ANO3, ACBD5, IRX5, DNAJB8, SPSB1, XRCC1, ZNF543, RNF168, MADCAM1, MPHOSPH10, MGAT4B, AURKAIP1, WDR53, CRHR1, NKTR, STARD10, GINS3, HTR7, IFNL1, TRAPPC2B, BUD13, BAMBI, ZNF28,
ARF3, WNT10A, LONRF3, DMWD, CHRDL1, PRUNE2, RSBN1, CTF1, RELB, ZFYVE28, ANKRD36, GOLT1A, POM121, RAB30, HEXIM1, NEIL2, PRKCE, RSPH9, ZCCHC8, NUP42, GXYLT1, OXR1, TMEM181, ZSCAN31, FAM3C,
MDGA1, STRADA, PARP11, ICA1L, DCT, SH3D19, ARHGEF6, MSL1, ZNF555, TAS1R3, ABCB6, WDR90, TASOR2, JAGN1, GVQW3, ASS1, SMAD1, PRMT7, HMX2, NEBL, ZNF514, LCMT1, NOL6, METTL22, KRT18,
ACSF3, H4C1, APBA3, EIF4E, AMBRA1, KIAA1671, COMMD4, GLA, SPHK1, PLIN3, TCF7, EIF5A, EMX1, UNC13B, RASAL1, CNTRL, ECSIT, TNNT2, FGFR1OP2, TWF2, EXOG, POLR2A, CAAP1, MOCS2, JMJD7,
CSGALNACT1, POGLUT1, TSPAN10, LRIG3, LSM14B, TM7SF2, TMEM25, INTS3, TBC1D31, SKA2, PHB1, KLK10, BMI1, IRS4, ARC, VASH2, HELB, FKSG49, PITHD1, RBBP6, ACSM1, COLEC12, ZNF862, CYB561D1, FRAS1,
FLYWCH1, FMO5, BCL2L1, MARVELD1, TBC1D10C, ACTR3, TPPP3, IMPDH2, PROX1, YWHAE, CCNT2, GRIN3B, SLC25A1, SGSM1, ZBTB14, CUEDC2, WRN, ODAD1, VPS41, MRPL14, PIDD1, AKAP1, ENC1, HSPB6, LONRF1,
FHOD3, TPP1, RELT, TENM3, RHOC, TAF5, SRCIN1, ZNF71, FECH, PDE10A, ENTPD7, MRPL32, GPD1, ATXN7L2, DCTN6, RLIG1, PPIL6, TSN, SMAD9, C10orf67, ZIC2, SURF4, LIN52, DKC1, CCDC112,
UBE2L3, EXOSC9, API5, ABR, PCBP4, LMBR1L, RPS6KB2, SELENOF, TBC1D4, C19orf81, NRN1, MFF, APBA1, NEDD4, TTI2, RAD52, DOC2A, ARFGAP2, SDF4, CCDC8, SYCE1L, SGO2, FAM234A, VILL, VSIG1,
ZNF84, PDZD4, ACP6, GTPBP2, DLC1, HOPX, TTC16, PDGFRB, ZC2HC1A, PSME3, TBC1D2B, HSD17B4, GCFC2, PARD3B, UCKL1, ZNF202, PTP4A1, XPO1, SNX16, RPS4X, TIMM21, SH2D3C, PPHLN1, PGD, LOXL3,
CYBRD1, TMEM237, FSTL4, CDCA2, CLCN3, MICAL2, CHRNA7, TNRC18, ZNF627, MTF1, BBS9, ANKRD10, PGP, TGM1, MBOAT7, RDH13, PLPPR5, ZNF569, PBX4, TXNDC15, TMEM229B, PGAP6, SGMS2, TOE1, GPRIN3,
INO80C, PTGES2, TRIP12, THBS4, MCAM, RPS13, G0S2, CNTFR, ZNF689, CHKB, BRD8, DPYSL3, IRX6, ASIC2, PYM1, ATP2B2, LZTS3, FMNL3, THOC2, PLCD1, NUP88, PSMG2, ECHDC2, FCHSD2, ALG6,
LRRIQ3, REEP3, FOXN4, DOCK2, NECAB2, SYT2, PES1, SPTY2D1, PRR3, ZNF488, SERP2, SLC29A4, CKS1B, LRRC4B, TESMIN, UTP11, RAPGEF4, ZFP36L2, GLIPR1L1, SNRNP40, ETHE1, CPEB4, CRIP2, ACSBG2, PLCB2,
PXYLP1, COQ9, ARHGEF3, DAP, GFRA2, U2AF1L4, C5orf34, SATB2, FZD9, CHAMP1, ASGR1, DPP4, TNFRSF1A, PRRX2, PRC1, TMEM9B, HPS5, XPNPEP3, PARP10, PRDM12, GATC, TRAM2, SMTNL2, NUDT19, ARMH4,
MADD, KRI1, ZDHHC12, SDHA, KPNA5, SAFB2, POC1A, SNF8, ISY1, MARCHF6, KCNK13, SNRPD2, CEP131, NLRX1, ACAD11, SPECC1, RUNX3, RPS17, ABHD17C, TCF4, ITGAM, LNP1, SPART, LRWD1, H1-0,
MOSPD2, UNC93B1, TENT2, MRPS16, SLC27A1, TBCB, ENTPD8, DUSP22, PELI1, DCP1B, RAB12, FAM117A, HSPA12A, NRL, VPS37D, EHD1, BTN2A2, ZNF711, CLDND1, ASXL1, CYP2F1, MSRB2, ZNF17, BAIAP2L1, UNC13D,
LRIG2, PABPC1L, HSPG2, EIF3B, ASB3, CDH15, PLK3, PGS1, HOXA4, CTPS2, RPL37, MET, EPN3, ZNF250, KCNH1, CHMP3, BLOC1S3, CDS1, MARCHF8, MYO7A, SYT5, TCTN1, SWT1, PMM2, C15orf62,
POLD1, LYPD5, PTMS, HSPD1, GPR85, ZNF667, TMEM186, SH2B1, CCM2L, MRPS30, GTPBP8, DPCD, ZNF852, SEMA6A, CNNM1, KDM1B, FBXO32, GUSB, TENT5B, CYFIP2, TNRC6B, RING1, GPC4, PLPP6, WBP1,
EEIG2, MCCC1, CCDC178, LSM3, TUSC3, KRT17, ERICH6B, MPND, ZNF182, GUCD1, PACRG, GIT2, ANKRD16, KLF3, CEBPB, HSD17B1, KLK6, C18orf21, MDM4, EP400, CCDC22, MEIS1, FIZ1, NECTIN1, SOWAHA,
TRAPPC2, NFATC3, SLC19A1, POFUT3, IBA57, MCOLN3, RPL7A, SF3B5, EPRS1, CRIPAK, DEAF1, BHLHE23, PLAT, DGKB, FAM131C, ZNF281, DIRAS2, TTC5, SLC1A6, SPDL1, ZMIZ1, FAM222A, ADAMTSL1, TMEM123, CYB5A,
NRG2, DCBLD1, GABARAP, DPYSL2, MRPL30, SLC37A3, NPNT, RNF123, G3BP2, SPG7, RIMS3, JARID2, CHAF1B, LIPE, PDCD1, LARP1, TRMT11, CNOT10, SLC25A53, AP3M2, ACSS1, XPOT, RPL13, PRPS2, TZMP1,
ACSL3, PIAS1, STXBP4, DLG4, TKT, VSIR, PTPRU, KCNK1, SDHD, CEBPZ, ECI1, ENTPD4, DACT1, POR, PSMA2, UGCG, ZNF460, IKZF2, AKR1D1, JADE3, IST1, TRMT1, PPP1CA, DUSP28, CNN1,
RPS27, LHFPL2, MRPS33, DOK4, KBTBD8, RNF121, HLA-DRB5, NECAB1, PNKP, CLBA1, CSNK1G3, PAXBP1, PUF60, VPS26C, SP4, RFX3, EMD, GPHRA, GIN1, MSMO1, ZDHHC4, ETV3, KAZN, MTMR10, NCOA3,
HES4, HECW2, CLPSL1, RESP18, TRIO, ADAM10, GJA5, SLC39A1, FKBP4, NOS1AP, PRR14, MYO18A, DRD2, RCC1, MICOS10-NBL1, PARD6A, TMEM138, BRD4, BNIP2, PJA1, KLHL31, EYA1, TGM5, ANKRD17, CARD10,
PHF13, TXNL4A, MANEAL, COQ5, MYL12A, KCNJ5-AS1, FRS3, RC3H2, GNE, CRAT, ARPC4, TMEM26, HEBP2, CPLX2, SLC27A6, CST3, EEF1G, HNRNPA1, TMEM63A, BZW1, TFAP2A, MEIG1, ANO2, TBC1D17, RAP2A,
GPR132, PLEKHO1, NCAPD3, FAM220A, ERBB2, ZNF782, NOTCH3, NDUFAF8, NRP2, SLC39A11, ULK1, GCLM, MFN2, TAMM41, JOSD1, FRMD1, HSP90AB1, KCTD7, C3AR1, RAB40B, EEF1AKMT4-ECE2, S100A14, SLC6A19, CCT6A, USP24,
LOC440313, CTSA, EFCAB6, MCEE, ASPNAT, SIDT2, INMT, GEMIN4, IMPDH1, PIP4K2A, GNAQ, IFT54, SAXO2, ERG, RGS20, MAP3K3, TSLIG1, SEMA6D, ZNF146, CBX4, TSG101, ABHD11, PTGIS, SYMPK, ANKRD13B,
TPPP, PPL, MTNR1A, RBP1, STOX2, LIPA, ILF2, EOGT, FEN1, ATXN2L, SKP2, DHFR2, INO80E, MYL5, NR4A2, USP15, PPP3CA, CHLSN, ERAP1, PPIP5K2, ATP5MK, LACTB2, PNCK, STRA6, SLC4A7,
USF2, IQCE, KCNQ4, DLX3, SLC16A2, E2F3, PQBP1, LARP6, CUL9, NRG1, DIAPH1, SPATA20, NDUFAF7, STK35, HOXB9, PPP2R2D, EPG5, VRK1, SUMF2, TIMELESS, DTWD2, ANKS1B, TBL2, CCR1, SERGEF,
TRBV7-6, MMUT, HDHD3, RIC8A, SLC7A1, BAG6, MON2, GPR137, WNT11, EXOSC1, CRISPLD1, SDHAF3, POP4, JRK, SVIL, SSBP4, RPRD2, BRD3, SMIM12, LTN1, PPP1R35, C1GALT1C1, FGFR1, RHOT1, HES2,
ZNF284, PHC2, RPL27A, GREP1, SERPINE1, GDNF, CUL5, CCDC125, BBX, CKAP2L, NRIP1, TSPAN31, CPEB1, MRPS6, FARSB, PDZD8, FOSB, TFR2, ZC3H15, NBPF12, IGHMBP2, LOXHD1, SNAPC4, ZNF8, KMT5B,
ILF3, TRAPPC2L, TLE5, ZNF703, GAPDHS, ACHE, DYNC1H1, AKAP8, ATIC, UGP2, AHCYL2, DUSP11, SERPING1, UCHL1, RRM2B, TIPRL, KCTD9, ATP2B1, EPHB6, DPP9, CACNA1F, ATP1B3, TUT7, LEMD1, GLDN,
RNASE8, RASSF3, P3H1, ZNF691, SUPV3L1, TXNDC11, CDKN2A, SLC16A7, CBR3, ZC3H4, ACOX3, ADGRF3, DYRK4, CUEDC1, MVB12B, PCCB, PYCR2, OXSM, GJC1, C1orf74, FOXE3, RPL10, PSTK, REV3L, RPS6KA3,
COQ8B, ERI1, HYCC2, SNX27, S100B, MYH14, MRPS18A, POLM, CTSH, TSC1, MRPL38, ZNF57, NCOA1, ZFPL1, IL5, NEGR1, TSACC, TBC1D16, PSAPL1, ATXN1, AVPI1, CWC22, ITIH3, HOXA13, TEAD1,
MPHOSPH9, NDUFA6, SSTR5, MEGF11, PDGFB, RGS14, TRAIP, RBMS2, ZHX3, DNAH2, PTAR1, FA2H, CHKB-CPT1B, FNDC3A, TDP2, DBF4, SORCS1, EVPLL, LGI4, CDC27, NAA35, LYRM9, NUDT14, PRTN3, SLC39A13,
TMEM161B, VPS33A, KALRN, EPN1, NECAB3, PDE6G, PYCR3, PROSER3, CHCHD4, SLC7A2, SET, BMS1, ARGLU1, ZDHHC17, MRPL54, PARP14, XYLT2, ATG12, STARD7, CABLES1, MPHOSPH8, LRRC23, STX11, TSNAX-DISC1, AHRR,
SH3BP5L, ATP6V1B1, NRCAM, ABHD2, BTF3L4, PPDPF, TRIM56, ABHD16A, ISG20L2, KLHL20, ZNF232, NKX6-1, CDKN1B, AGPS, SLC19A3, PEX5, CCNO, CEP78, MTURN, SOCS4, FCHSD1, PCDH12, SEMA7A, CPSF1, GPD2,
KCTD11, ALKBH6, RABAC1, ZBTB16, CDC20B, ZNF836, ARL2, C21orf91, PTBP3, PCNT, NEU2, GUF1, PIGX, TFEB, GBA1, MRI1, SLC25A23, DUS1L, NSRP1, DLX6, COL16A1, KISS1, YEATS2, ZNF674, LTBP3,
ZBTB37, VCAN, B4GAT1, HMX1, NMNAT1, LRRC3, AK6, CTBP1, SRSF5, ST3GAL3, DBNDD1, TRIM69, TPM4, SIX1, ARID1A, DMTN, CHMP2B, PXMP4, VEZT, CACNA1G, PSMD4, C2orf42, CDK4, HECA, ALYREF,
DCLK1, IGHD6-19, EXTL2, POLR1C, PKD2, PDPR, SMC3, SDF2, SEPTIN8, DNAJC6, SLC35C1, FIBP, WDR91, PIP4K2B, PTGER2, PPM1B, ADRA1D, ATF7-NPFF, FUOM, HLA-DMA, NENF, TMED3, PHLPP1, LAMB2, DDR1,
GNAT2, CRACDL, BANK1, AOAH, ADAMTS2, NEFM, TNNI3, LRIF1, FIRRM, PSMA7, CXCR4, PMS1, PREP, AFTPH, PPM1D, SEC24D, TMEM41B, RBM48, ARPC2, SSPOP, FAABTP, SPOUT1, CEP57L1, CNR1, GCDH,
SLC13A4, SDC2, FIP1L1, SMYD4, DMKN, AFAP1L2, ZFP69B, MYD88, INTS11, HARS2, TRIM29, RHOA, VCL, IQCC, TMEM150A, TLCD2, EN2, GANAB, TRIP4, ZC3H6, DOCK9, ASF1B, SNX6, PABPC4, ALDH5A1,
TEX9, PRR5L, ZFP90, ZNF565, RNF185, NOTCH2NLA, PCLO, ADCY4, PEX13, CASKIN2, TCF23, CACFD1, LIPT1, ZNF75A, IMP3, ESYT1, RPH3AL, SBNO2, CMC1, AKR1A1, SUPT6H, PDHA1, ISLR, TCF3, C1QTNF9B,
ANPEP, PACSIN1, MYZAP, TMEM253, JKAMP, NKIRAS2, AIG1, WDFY2, PPFIA1, ZCCHC17, BSG, ZCCHC2, PTEN, FEZ1, SCAI, NKD1, USP39, CDC40, KANSL3, PYGB, PRPF31, TIMM8B, FXYD7, SLN, RAP1GAP2,
KRAS, MAGI1, GATA4, ZFC3H1, ZMAT5, BORCS7, EIF2B4, PIGV, ARPP19, SLC30A1, GSTO1, NT5DC2, GON7, UBE4B, GFOD1, DZIP3, PSRC1, DNAJC2, TGM2, ARHGAP17, MSL2, TSPOAP1, REV1, ACTN2, FAM187A,
SNAP91, TMEFF2, EPC1, TMEM74, TFAP2C, BAP1, ZNRF2, RRAS2, BCKDHA, CDKN2C, KMT5C, GPN3, METTL27, RINL, DAGLB, APOC1, IRF8, BLVRA, SCYL1, STIP1, SS18, ETV2, NSUN4, FRMD4A, TSC22D4,
XKR8, H2BC4, PUS7L, ACTR6, BIN3, VAV2, TMEM87A, ANK2, FAM76B, ZXDC, ABCA2, ENTPD2, SELENOI, GNG12, MAFK, ZNF837, ATG7, TMBIM4, LRP4, ETNPPL, LLGL2, GTF2E2, AGO2, RPLP1, RPS24,
TMPRSS4, TMEM178A, RSPO1, NUP155, DUSP14, TIMM13, PPIL4, PPP1R15B, JMJD8, HMGN4, SNX22, HMGXB4, NHEJ1, PHAF1, DBP, PTGES3L, SYT12, NDUFAB1, UNC79, ZNF497, ZBTB10, PRICKLE4, TM9SF3, THSD7A, GNG4,
CLIC5, CASK, IQCF5, ARB2A, PTPN1, MAML3, SP9, COX16, WNT7A, ING2, CCDC12, OASL, OGFOD2, ADGRB1, YIPF3, FTO, FBXO7, TSKU, ISG15, ERBB3, PIGH, OXLD1, C2CD2L, TTLL6, HECTD4,
CNOT2, HLA-DQA1, RAD51, FCRLA, FBXL8, RAD23B, RUFY1, NDUFA12, IQGAP3, SLC35E1, TOP2B, SCG5, ZNF470, PIGU, TP53, NPTN, PDGFA, NSUN3, FNBP1L, LRRC37B, GALNT16, B4GALNT1, FBXO10, CCNA1, LHFPL5,
GNG5, TXN, TMC2, CPPED1, NTRK2, YPEL2, DNASE2, FAM169A, ZNF891, IFT140, AP2B1, AIFM3, UBE3D, SOHLH2, PUM2, FAM168B, GLCE, ELOC, TRAF7, MIGA1, PPIE, IPO4, EXOSC8, SMARCD3, CA11,
ATF7, RAB2B, MTCL3, FAM177A1, MGST3, ACAP3, MICALL1, POLA2, SLC35E4, TEFM, CIC, MYLK2, SUPT20H, PLOD1, CETN2, R3HCC1L, CACNB1, NUDT2, CHPF2, TAF1D, OCRL, ZNF142, VPS13D, EME1, ABRACL,
FBXO45, SLC41A2, TMPRSS9, TECR, CDYL, PHF21A, CPE, NOB1, SARM1, PSMC3IP, VPS8, RASGEF1A, RDX, TNNI3K, PNPLA3, EEF2KMT, TGFBR3, CCDC24, KLF5, PSMD12, PIN1, THSD1, EBPL, ZNF827, TRIP10,
STN1, ZFTRAF1, FAM110A, FBXO11, USP11, SNED1, ZMYND12, ATG5, PML, LMO4, BIRC3, SCUBE1, GAN, HSD11B2, KBTBD6, ANGPTL1, FBXL20, CCDC34, CHRNB2, ACTR2, PAOX, FGD6, GEM, RPN1, CDC42EP4,
KCNA6, NHSL2, ECEL1, RUNDC3B, PCBP2, NCAPH2, HIPK2, SMYD5, SLAIN2, GEMIN8, PLK2, REPS2, DONSON, GARNL3, WFIKKN1, ZNF224, MUC3A, SNRPE, KDM3A, ODF2L, LRRC27, ATP7B, WSB1, ARPC5L, COL13A1,
PDZD7, PRKN, COL6A1, RIMS1, NRP1, RORA, EXOC7, CYP4F3, AKAP10, RPL6, PNPLA1, DOCK5, MAZ, BRME1, ESRP2, WDR17, THOC5, FURIN, MRPL51, HES6, SEMA4D, IQCM, ILRUN, CLASP2, UBE2D4,
CCDC15, HMGA2, NFE2, TEX2, FMNL1, DPP8, SERPINA1, MRPL1, RAB6B, SLC38A9, RNF227, NPHP4, UGT8, PDCD10, CALM1, SCAMP2, L2HGDH, AGAP2, RAI2, CLK2, TXNDC17, SEC31B, STAMBPL1, ARHGEF19, NACC2,
ALOX5, KARS1, CCDC91, OLFML3, AQP6, RAB1B, PIK3C2B, PABIR2, ARMC8, RTTN, APBB2, PDE12, COL12A1, ZNF557, NLRP10, FOXG1, MYL6B, TMEM64, NDUFS2, GTF2B, CMTR2, FHIP2A, RABGEF1, CTU2, PCF11,
BMP7, ANKRD55, TXLNA, RRAGD, KCNK7, EDEM3, ZNF410, ACVR1, PRIM1, PMPCA, BMP1, USP42, AKAP12, ITGAX, USH1C, ITGA4, FRMD4B, SF3B2, PIP5K1A, TXNRD1, SEC22C, S100A2, AP1S1, MCUR1, SAP30BP,
SLFN11, ZNF235, LMBRD2, EXTL3, RAD54L, PDIK1L, DSTYK, SLC26A11, DNAJC7, FZD1, LRRC47, DICER1, ZBTB34, BRWD3, RYR3, GNG10, CHRFAM7A, GLYCTK, IPO5, SIGMAR1, C11orf96, RBM20, MFAP3L, PSENEN, ME1,
LMNA, EGLN2, KPNB1, ARHGAP10, VPS13C, PRMT1, MYO15B, PPP1R37, ERRFI1, COMMD6, KLF13, KDSR, DEPP1, STON2, TVP23C, MACF1, ACACB, GPSM1, HNRNPA0, SLC22A15, YARS2, MLC1, LAMA4, DNASE1L1, FAM107B,
PMVK, PRAME, ZNF589, KRT13, MTMR12, CSDE1, PUDP, THAP7, USP40, CEACAM7, GGACT, MPRIP, FBXO28, NALCN, PPP1R13L, MAP3K11, KCTD14, DNAJC22, NNMT, PPP2CB, TXNDC12, LMF1, ALDOA, KCNN1, PARPBP,
NDUFAF4, CERK, ZNF644, TIRAP, SECISBP2, ALDH7A1, C11orf68, PUS10, SLC25A45, PITPNM2, ARHGAP32, NCBP2L, PCGF1, SNX8, TMC6, CIRBP, ERF, GRIK3, ITGAE, BTBD19, G6PC3, ILK, NEUROD1, RPL8, TSPYL2,
HMOX1, DBN1, PRCC, SPPL3, ARHGEF10, TNIK, MED13, SNAPC5, FBXO34, MOK, TMEM134, SAMD10, EEF2, ZSWIM6, KLF16, WDR82, USB1, FES, POLR3K, GGA1, RNF157, SAXO4, DUSP9, HIGD2B, CCK,
SEL1L2, KIRREL2, PHC3, LRP1, MAP1S, SPSB4, TMEM163, PRDM8, SH3BP2, BCAT1, MRTFB, EIF1AX, SLC5A6, SPTLC2, PPARD, KLHL36, SMO, CIDEC, FGR, CENPH, PDE8A, DIPK2A, PDCD2, CPEB2, F5,
CYB5D2, FHL1, ATP9A, SLC17A7, SPEG, LRRC49, SMARCAD1, IDUA, CAPN8, C8G, AP1G2, SAMD5, PLEKHH1, UBXN8, DLGAP5, FADS2, DNAI1, TNC, HIRIP3, ZBTB7C, NLRP14, ANK1, PPIH, ARK2N, FAM228B,
ZBTB22, TMLHE, ULBP1, PCDH8, YAF2, TCP11L1, FHL3, ZNF160, MYO5A, TSHZ2, SRSF4, AMPH, HSPE1-MOB4, RBBP8, KIF16B, RSRP1, TMEM219, METTL4, PPM1A, PIH1D1, NSD2, PIK3IP1, HEMK2, HMX3, MORN5,
FXYD6, ZNF41, FCHO1, LIN54, TMEM245, FKRP, ESRRB, TBC1D25, SPRY2, LLPH, ACOT11, HMGN1, SNX33, POP7, C1orf52, AP4M1, NDEL1, PWWP3A, NOMO3, SLC45A3, CACNA1C, FADS3, CNPPD1, LZIC, RPAIN,
PXMP2, GLMP, BPTF, HS2ST1, UBQLN2, GTPBP10, GLUD1, KLHL8, DNAJC28, TBX18, PRR5, TADA3, FNDC5, RAB11FIP3, MIER3, UBAC1, PDE4D, RWDD4, IRF2BPL, ALDH16A1, SESN1, ABCB8, TUFT1, ASPSCR1, TMEM92,
LRRC59, GALNT12, KCNH2, COL26A1, LINS1, METTL18, SLTM, FOXJ1, TBL1XR1, ATP23, ZGRF1, DVL2, ARL5B, ZNF576, CYP4V2, FBXO38, PCDHGC3, SAMTOR, SCARA3, CBFA2T2, COX15, WDR83OS, TMEM258, PEMT, PCBP3,
HID1, PEX14, UNC45A, LRRC3B, ADCK2, TP53TG5, IQUB, MRPS31, ELL, BICRA, SEM1, TMEM94, CHTF8, EPHA6, LMNTD2, SEMA6C, ELOVL4, RUBCNL, SDHC, UTP4, DERL3, LARGE1, FNIP2, PPP1R1B, PHF7,
GDAP1, C19orf12, ENOSF1, DENND2C, NCOA7, STMP1, WDR47, ARL2-SNX15, SLITRK3, ALKBH3, PIK3CA, INTS12, TUBG1, UBXN1, CPNE4, TRIT1, ETFB, ZNF276, MCCC2, MAPKAP1, MAP4K3, SLC8B1, NDST2, TMEM70, KAT2A,
ARHGAP31, USP3, TNFRSF4, CUTC, SCN9A, LRPPRC, FLT3LG, CA2, WDR35, HOXA7, ZUP1, NR1D2, PPP1R11, MATCAP1, PGAM5, GPAM, FLT1, SOX12, TMCO6, STT3B, CTNNBIP1, DDI2, ARHGAP4, CDC23, SPRING,
DLX5, NOD2, KCNC1, TOMM70, LENG1, ST8SIA1, CCDC74A, SPOCK2, DGLUCY, UBIAD1, NCAM1, ADAMTS10, ZSWIM4, DDX17, MGA, EIF4A2, BMP8A, DDX6, IPO11, ADAR, NTN3, CLIP2, PLIN5, FBXO6, ZSCAN20,
MRPL41, RBPMS, FAM168A, ERI2, CDH24, C1QTNF2, LMO1, LYNX1, ART5, CUL1, SERPINE2, DAB2IP, SF3B3, AGO3, PYY, CALM3, SDSL, ANXA9, CHD3, DHPS, CUL3, ENPP5, ZBTB35, ZSCAN22, POU3F2,
PELP1, CYGB, HSD3B7, PRPSAP2, SIX5, RAB3A, ZNF584, MED9, SLC39A14, LMBR1, RFESD, WNT5B, TMBIM1, CEP20, SLC39A5, RPRD1A, OTX1, FASTKD3, SOX10, NR4A3, ADGRL3, FBXO5, SYT8, EP300, CHD4,
RPA1, HTRA3, ADAT2, YIPF5, ZKSCAN3, CMKLR1, PLCB4, GALNTL5, IQGAP2, ITGA6, PIK3R3, POLR1D, TMEM184B, CD44, PEX11B, INPP5B, GDF5, GALNT18, TMPRSS2, ARFGEF2, KAT6B, TOB1, TTC8, MSANTD4, PRELID3A,
LDLRAP1, CYP7B1, XRRA1, UBB, ADRA2B, SHOX2, ZNF462, TTLL8, ARV1, TSEN34, C17orf75, CIAPIN1, EAPP, DHFR, FASTKD4, LCP1, EPCAM, POLG, CCT4, ORAI1, DYNLT2, PGM2, TIGAR, SSR3, SH3TC1,
SLC25A39, FAM120B, MIEF2, ALDH1L1, TBCK, E2F5, PIK3CD, GPC1, MFSD12, TMED5, ALDH3B2, CD274, DRC10, ANO7, TRRAP, HDAC1, AHNAK2, FBXW9, NR2F2, PCSK5, CSNK1A1, TMEM272, MSLNL, OSBP2, ORC6,
NIP7, SHOC2, TRIM9, TOM1L1, ATP5PF, NKAIN4, CRELD2, PALS2, RAD9A, ADSS1, ATP13A3, MTRFR, ARAP3, GCNT2, PIERCE1, ZNF487, ATP5IF1, SOCS1, ALKBH7, CSNK2A2, APOBEC3B, ACKR3, PXK, DOK7, KCTD3,
TSPAN4, CLK1, CD47, PAX2, INSR, KCNA3, BOD1, NFYC, TRAPPC10, AGBL5, LRP8, PTPN12, PDE4DIP, CFLAR, APOD, ITPR1, TC2N, ALG1L1P, RPL34, PLEKHA5, TERF2IP, LCLAT1, RIF1, DOCK1, GPAT4,
ATP2A1, KRR1, DTNBP1, SEH1L, TDRD10, LOC730098, SEC14L3, CYB561A3, CREG2, GAS7, FGD1, TMEM150B, OMA1, PYROXD1, TRA2B, ARHGEF10L, SLC38A1, DSC3, MLST8, ATP5ME, PCDH1, OTULIN, TMEM44, TOM1L2, CALCOCO2,
KATNBL1, SHARPIN, CFL1, LRCH3, NUMBL, BNC2, LIME1, CEP76, SLC46A1, RNF4, OCIAD1, IFI27L2, CRELD1, ZNF765, MYRF, KLHDC8A, FAM199X, LIMS2, WAC, SHMT1, METTL6, ZFAND5, KCNK5, PDGFD, RTN4R,
STK26, FLRT3, CXADR, NKX6-2, USP22, CDADC1, DUS4L, INSIG2, GLIS1, SYNGAP1, LRRC20, GLI4, C19orf53, GMFB, ZC3H12A, ST7L, PGBD2, EPB41L4A, FRMD3, SANBR, B3GNT3, PDP1, SOX2, WDR43, SIN3A,
SLC38A4, DLG5, INTS8, CD200, PTPRF, IFNGR1, FBXL5, RPGRIP1L, MIR9-1HG, PROS1, AHDC1, SLC6A6, SEMA3B, TULP1, LARP4B, NLE1, IKZF3, ZSCAN5A, ALAS1, MTRR, SPRY3, NOL4L, ITGB6, SLC37A1, CFAP36,
C10orf53, ALPL, PDLIM1, GSDMA, DNAJC17, HOMER2, MAPK6, FAM184A, NFATC2IP, PPIL3, NFE2L1, NPR1, SUCLG2, KCTD1, CHRM1, VEGFB, JDP2, PTOV1, SLC9B1, POLR2B, MROH1, CDNF, RBM7, CEBPG, ABCC4,
PARL, KANK3, ZNF638, SIL1, SLC4A8, STARD4, TTC33, TEX54, SRPX, HCN3, ZNF649, NEK10, UQCR10, ESYT2, HSBP1L1, MUC6, ZNF664, TMPO, RELL2, MEGF8, POM121C, PRDM5, NR2C2, SLC25A32, HOXC6,
DYNC1I1, TNNC1, FOXL1, UTP6, TRMT44, ADTRP, BRIP1, LTBP2, SLC44A1, POU6F1, FBXW8, NINJ1, ACP1, MPST, ENO2, LPAR2, COL5A1, ABHD14A-ACY1, LIN7C, SPRYD4, DXO, NKX2-1, TMED4, BAK1, ZNF414,
MRPL28, PLD1, GRHL3, RAB33B, DGKZ, NAA38, BBIP1, YDJC, WASHC4, ATAD3A, OPRD1, CBR1, KCTD5, ORC1, MUTYH, INAVA, RIPK4, RTN1, FAAP24, CHMP4B, SKIL, ERGIC2, MACIR, BEST1, ITIH5,
PPP6R1, ZNF345, NUDT17, GDPD1, ARFRP1, ANKRD13A, TSLP, VPS45, RSPRY1, SH3GLB2, NLK, KAT2B, CHMP1A, ROCK1, TBC1D13, MAP3K6, RUSC1, GPN2, ALDH1A1, TRPV3, CHSY3, ALKBH5, ARF1, CITED1, HSD11B1L,
APC2, PTHLH, EPHA10, POLR1E, ELOVL3, RELL1, BEX4, RRP1, CLCN6, FRG1, NOLC1, FKBP1A, SYDE1, FAM86C1P, RPL39, SLC9A8, UBE4A, BRI3, USF3, LRRC45, TRIM45, ZNF747, FBXO21, PLEC, METTL9,
CRK, EPB41L4B, SPIRE1, POLDIP3, PTPN11, AMPD3, LRRFIP2, TRAPPC8, IKBKE, ZGLP1, INTS1, PDLIM3, TRPC3, CATSPERE, PDIA3, RPP14, EHMT1, CHCHD2, FAM24B, IKBKG, YIPF7, DUSP26, MSLN, RSAD1, KIF2C,
SPAG1, ATF7IP2, PDSS2, BABAM2, NME1, SOCS2, SVBP, ZNF354C, CCT6B, CAGE1, ABI3BP, TMEM269, SELENOK, RGCC, RAB23, DHCR24, GOLT1B, CP, GRK6, NSG2, EDRF1, LMNTD1, KNCN, FOXC1, CACTIN,
INSYN1, CFAP46, ZNF529, MRPL57, ASB6, MPP3, TMTC4, GANC, YBX3, DDAH2, PSMG1, SUN2, LRTM2, COL4A4, LDAF1, CAP2, ZNF839, VAMP2, KLHL14, CFAP298-TCP10L, EML5, THOC7, STARD13, STYX, SF3B4,
CSPG4, ORC5, PPP1R14A, MED15, DNAI4, SVOP, B3GALT4, ABHD12, DDN, GRAMD1B, MED22, AMMECR1L, GTF2F1, SH3RF3, HRCT1, GAPDH, SLBP, SAAL1, MLLT10, METTL5, TMEM242, PGAP2, CDC37, DDX10, TRIM62,
SARNP, S100A16, STX6, ATXN1L, COPZ1, TGFBR3L, SPACA5, ITFG1, OSGIN1, SLC9A2, ANTXR2, CACNA2D3, TOR1A, PIPOX, ERCC5, ANXA6, CHIT1, DTNA, RTL10, UBE3C, TREM2, HRH1, C1QL2, NIPAL2, LAMTOR4,
MTHFR, GNB1, FBXL6, CNOT9, CA10, TMEM234, TUBA4A, PPP1R14C, ZNF175, MIS12, TRIM15, SFXN1, HMGCLL1, ZNF3, PPA1, PNKD, TBC1D1, CAMSAP1, SOX18, P2RX6, PAK5, PRRC2B, GUCY1A2, ELAPOR1, MRPL9,
KLHDC8B, MTX3, LY6H, DTD1, WASF3, PRPF38A, UBE2T, HAPSTR1, FHIP2B, PLAAT1, ZC3H18, USP36, RGS17, CPSF6, GPD1L, RPL30, PLAU, BICD1, ADAMTS4, EIPR1, ZFPM1, XAF1, ITGAV, OSBP, RDH12,
ATP5F1C, RBMS1, ARHGEF40, TYSND1, PDLIM7, UBE2K, TSR3, S100A13, AGXT, SEPTIN3, FST, TMEM74B, TGFB3, ESRP1, CROCC, SMC4, EMP3, CADM4, PACSIN2, EIF2B2, NAF1, GAL, SRSF6, CELF4, CYP26A1,
GOLGA7, RMI2, NFIX, PRR15, CASP2, RIT1, NAPG, MEGF9, LDLRAD4, SRP68, AGPAT2, GCN1, C9orf72, LSG1, MAPK8IP3, RPS16, CDH22, CLEC3B, ARL16, TMEM200C, RABEP2, COL4A1, LIN37, MAN2C1, ANAPC16,
DYNC2I1, SMG6, CANX, CDT1, PTPRH, TGDS, KIF21B, CSNK1G1, CTDNEP1, CRTC3, SOS1, GPSM3, ZNF566, EIF3I, FGF1, LTAP1, ERMAP, MINK1, MMP15, ANKMY2, CDKL2, CS, GPT2, MRPS17, SLC15A1,
NTAN1, CAMLG, ZNF404, ZCWPW2, ZNF320, CLPB, DBF4B, SAMD14, UBE2E3, DNAJC24, AP1S2, PHACTR4, TRAP1, CCER2, KIF15, CAPS, NUB1, PPM1L, PPP1R21, CACNB2, TOX2, PLCB3, RFX5, HAX1, MMS19,
CSAD, BHLHA15, ZNF558, SNAPIN, KCTD2, ZNF420, SND1, LGALS7, SMAGP, FXYD4, LEF1, BLCAP, LRRC26, RSRC1, PSAT1, ATP2A3, RBBP9, VPS35, EGR2, CPT1B, MIS18BP1, MN1, URGCP-MRPS24, DDX3X, SLC1A1,
SLC7A6OS, DENND5A, CEP250, TRMU, AGA, NTNG2, SCAP, NHSL1, NOL7, UNC5C, AGK, SMIM7, MLLT6, RGS3, RBM39, NUS1, RNPC3, SKA3, SNAP47, LRATD1, MAP2K1, KDELR3, AP2A1, AMZ1, TRABD2A,
ARHGDIA, ITPK1, TXNL4B, CLTCL1, LRRC8C, NDUFS8, ZNF704, MIB2, LRRC75A, DYRK1A, ATP5PD, PRTG, BTAF1, NPC2, TTC4, SEMA4B, FAXDC2, PHF14, DENND3, ARFGAP1, CORO7-PAM16, SLC11A2, CDYL2, PRICKLE2, PSMD7,
TTYH1, RPS6KA1, SLC6A8, SH3BP1, SP5, CCDC107, LMO2, HSD17B12, MYOM3, SHC1, SH3BP5, SLC25A35, EPS8L2, ZNF830, ANGPTL2, FBRS, TAF4, CTNNA1, ZMYM2, HDDC2, PRADC1, OSBPL10, CNOT6L, MTA1, UROS,
TENT4A, RIPPLY2, CFAP57, ZNF526, RABL6, ARID1B, MYL9, TCAF1, RHBDF2, YAP1, SERTAD2, DRC5, RABGGTA, RAX2, ISM2, NDUFC2, AK1, HMBS, VPS13B, INHA, GMPPA, ZNF148, NPEPL1, PPP1R2, ACAD9,
MTHFD1, CLPP, RNFT2, STRIP1, UQCRC2, PPIB, ERMARD, ARF5, NEUROG3, CD276, ULK3, PLEKHO2, NDUFAF5, TEAD2, EPS8L1, DAB1, KRT73, PGBD5, OTUD7B, SYN2, NDUFC1, COL2A1, RNF150, CFAP20DC, ZNF331,
HOOK2, KCNK10, MATN1, MAPKAPK5, PRKCA, RAD50, ESR1, TBC1D10B, CCDC127, DOT1L, CCDC61, ZMYM5, SLC25A36, KCNB1, SERPINI1, SCOC, USP8, NCK1, AMOT, KDM3B, LRBA, USP38, ZNF155, FBXW5, FSD1L,
CKLF-CMTM1, COXFA4, FAM219A, FANCG, GFRA1, URB2, CAMK2N1, MFGE8, ANAPC5, SH2D7, USP4, FPGT, PSTPIP1, TLCD1, HMMR, KDM1A, NPDC1, LSM11, PIF1, NOM1, BMP8B, DCP2, LHX9, SLC4A1AP, ADGB,
ANXA2R, TPRG1, TRIM59, GPRC5A, SESN3, HOXA6, MAOA, SIX3, MAP3K10, GAS2L3, SP3, CCR10, IRGQ, VOPP1, OBSL1, APOM, FAM174B, RIIAD1, MGLL, ICMT, TNNI1, C2orf72, PTCHD4, PITX2, CHRNA4,
RALB, HDAC6, TMEM132A, ACTMAP, CSTF3, ZBTB44, XPC, TUBB4B, BCAR1, ZNF426, CHAF1A, PPM1H, EIF4G3, CAPZB, RIMS4, MOV10, H2AC4, CEP63, SLCO4C1, STAU2, IDH3A, BPGM, FITM2, ANKS1A, PILRB,
KNDC1, PRIMA1, BAIAP3, TRDMT1, SYNPO2, DEDD2, VPS52, TLNRD1, PTPA, MAPK10, GAD2, GABARAPL1, KLHDC2, ZNF451, TIMP1, TRAF3IP2, RDH11, GMPR, STK10, PIGM, CEP170, IL11, HBP1, TSPAN14, USP31,
DAG1, DCAF15, TMEM250, ELP5, OFD1, GRK3, HERPUD1, CYTIP, IGF2BP3, USP9X, RAP1A, PCMTD2, SVIP, ZNF260, SLIT1, CATSPERD, RSBN1L, NME7, ADGRF4, MRPL44, CFAP73, RIMKLA, HDAC4, LY6K, MDN1,
COLGALT1, RPL26, RBFOX2, CLK3, TUBB, FBXO42, CEP83, GFI1B, PIM3, RALGDS, TXLNB, B3GNT2, BHLHE40, CTBP2, SYNE1, RUNX1T1, PTPRA, TBK1, SDC4, PDGFRA, ELMO2, EEIG1, DCSTAMP, RRP8, MAN1C1,
SLC35H1, CCDC78, CHDH, NUDT9, SEC24B, TLE3, ZMYM6, DPY19L2, SARS1, ZKSCAN2, STAT1, TCIRG1, SCRT2, KRT9, PSPH, TOPBP1, NOMO1, TRIOBP, SCYL2, CPVL, PPP2R2B, HMGN2, TJP3, ABCA4, CREBL2,
RIPK2, SH2D3A, ZNF577, MRPL16, NCR3LG1, GH2, ARMCX6, CD101, POLR2E, ERCC6L2, ACTR10, RAB17, TENT5A, ZNF2, IPO13, PIEZO2, PLA2G4B, SH2D6, MGRN1, NDUFA7, PHKB, FOXK2, PPP1R13B, NFIC, ADGRA2,
FASN, AP1M1, AP2A2, CPZ, PRKG1, RCAN1, MICAL1, RTKN2, TSGA10, TIGD7, ZFP69, SH3RF2, LST1, DCUN1D2, SLC24A4, INPPL1, GCNT1, ARHGEF7, IL1RAPL2, ADGRB2, MAST1, KIN, MCTS1, CST5, SELENOM,
PUS7, CCDC126, FLNA, FDX1, TRAF2, YWHAQ, MFAP1, AKAP8L, SPATS2L, WDR13, COASY, MARS1, MSI2, CA12, SOS2, C4orf46, ELAVL2, SLC25A25, FBXO31, EXOSC5, RPL23A, ERICH1, PUS1, FNDC11, SEC63,
RPS8, BCAR3, PDE4A, DRC9, OLFM1, CAMSAP2, DTX2, BRAT1, TMEM248, GON4L, STAU1, PPP6R2, CHIC1, BCL2, PRKCG, ROBO3, UBXN7, POLE, PBX2, RFC4, TAF1B, SRP54, EFCAB3, IGSF11, BRPF1,
CPT1C, DNAJC21, ZMYND19, PIAS4, ARHGEF18, CATSPERG, SLC48A1, CABLES2, TDRD7, CSH2, BSDC1, PLEKHA6, GET3, CCDC57, PTPRS, PILRA, STX5, NUDT18, MAN1A2, TTC28, SIN3B, TCF7L1, ELL2, ETNK2, NOAZFP,
TP53I3, PALD1, TRMT6, TECPR2, ISLR2, IGFBP3, MOB3C, MOXD1, ARL15, TBR1, ITGB5, TMEM120A, SH3BGR, OSR2, MBD6, ARVCF, DOP1A, PPIA, HSBP1, PANK2, RGMA, ACVR2A, SLC16A4, KREMEN2, RAB11FIP4
